# Abnormal Ear Morphology (MP:0002102)

Organism: Mus musculus
Source: Enrichr library KOMP2 Mouse Phenotypes 2022
Set type: genes associated with a phenotype
Resource: https://www.mousephenotype.org/

Genes (17):
- Cib2 (calcium and integrin binding family member 2)
- Cib3 (calcium and integrin binding family member 3)
- Col9a2 (collagen, type IX, alpha 2)
- Elmod1 (ELMO/CED-12 domain containing 1)
- Eps8l2 (EPS8-like 2)
- Gabpa (GA repeat binding protein, alpha)
- Grxcr1 (glutaredoxin, cysteine rich 1)
- Il2rb (interleukin 2 receptor, beta chain)
- Kcnj11 (potassium inwardly rectifying channel, subfamily J, member 11)
- Kcnma1 (potassium large conductance calcium-activated channel, subfamily M, alpha member 1)
- Klhdc7b (kelch domain containing 7B)
- Marveld2 (MARVEL (membrane-associating) domain containing 2)
- Mgrn1 (mahogunin, ring finger 1)
- Mpzl2 (myelin protein zero-like 2)
- Nptn (neuroplastin)
- Prkra (protein kinase, interferon inducible double stranded RNA dependent activator)
- Slc25a1 (solute carrier family 25 (mitochondrial carrier, citrate transporter), member 1)
